regulation of protein stability
Macaca mulatta, Gene Ontology annotations

Any process that affects the structure and integrity of a protein, altering the likelihood of its degradation or aggregation.

Identifier: GO:0031647
Parent terms: is a regulation of biological quality
Child terms with annotated genes: protein destabilization (34); protein stabilization (148)
Aspect: biological process
Evidence codes: IBA biological aspect of ancestor; IEA electronic annotation

Genes annotated directly (2):
- USP19 (ubiquitin specific peptidase 19): involved in, IEA; IBA
- USP7 (ubiquitin specific peptidase 7): involved in, IEA; IBA

Genes annotated directly: involved in, IEA (48):
APOA2, APTX, AURKA, B4GALT5, BAG6, CASP3, CCAR2, CD81, CDKN2AIP, CITED1, CMTM6, CTSA, DACT1, DAD1, DDRGK1, DSG3, FBXO4, FBXO7, GET4, GGA3, GIPC1, GNL3L, HDAC3, HDAC6, HIP1,
HIP1R, HSPA8, INSC, LAMP2, LRRK2, LSS, MOSMO, MUL1, NEDD4L, PIN1, PRKN, PYCARD, RNF128, SIAH3, SOX7, SREBF1, SUGT1, TARDBP, TBX3, TERT, TMEM25, TOMM7, VPS35

Genes annotated directly: involved in, IBA (41):
- USP48 (ubiquitin specific peptidase 48)
- USP27X (ubiquitin specific peptidase 27 X-linked)
- USP13 (ubiquitin specific peptidase 13)
- USP9Y (ubiquitin specific peptidase 9 Y-linked)
- USP44 (ubiquitin specific peptidase 44)
- USP16 (ubiquitin specific peptidase 16)
- USP9X (ubiquitin specific peptidase 9 X-linked)
- USP42 (ubiquitin specific peptidase 42)
- USP28 (ubiquitin specific peptidase 28)
- USP12 (ubiquitin specific peptidase 12)
- USP49 (ubiquitin specific peptidase 49)
- USP25 (ubiquitin specific peptidase 25)
- USP20 (ubiquitin specific peptidase 20)
- USP22 (ubiquitin specific peptidase 22)
- USP5 (ubiquitin specific peptidase 5)
- USP38 (ubiquitin specific peptidase 38)
- USP3 (ubiquitin specific peptidase 3)
- USP26 (ubiquitin specific peptidase 26)
- USP47 (ubiquitin specific peptidase 47)
- USP32 (ubiquitin specific peptidase 32)
- USP35 (ubiquitin specific peptidase 35)
- USP34 (ubiquitin specific peptidase 34)
- LOC106996741 (ubiquitin carboxyl-terminal hydrolase 17-like protein 6)
- USP33 (ubiquitin specific peptidase 33)
- USP43 (ubiquitin specific peptidase 43)
- USP50 (ubiquitin specific peptidase 50)
- LOC114675428 (ubiquitin carboxyl-terminal hydrolase 17)
- USP37 (ubiquitin specific peptidase 37)
- USP45 (ubiquitin specific peptidase 45)
- USP18 (ubiquitin specific peptidase 18)
- USP21 (ubiquitin specific peptidase 21)
- USP15 (ubiquitin specific peptidase 15)
- USP51 (ubiquitin specific peptidase 51)
- USP11 (ubiquitin specific peptidase 11)
- USP40 (ubiquitin specific peptidase 40)
- USP29 (ubiquitin specific peptidase 29)
- USP10 (ubiquitin specific peptidase 10)
- USP2 (ubiquitin specific peptidase 2)
- USP24 (ubiquitin specific peptidase 24)
- USP31 (ubiquitin specific peptidase 31)
- USP1 (ubiquitin specific peptidase 1)

Genes annotated directly: involved in, IBA; IEA (5):
- TRIM24 (tripartite motif containing 24)
- USP4 (ubiquitin specific peptidase 4)
- USP8 (ubiquitin specific peptidase 8)
- USP36 (ubiquitin specific peptidase 36)
- DDI1 (DNA damage inducible 1 homolog 1)

Further genes annotated to more specific terms (160):
A0A5F7ZUX8, A1CF, AAK1, AFM, AHSP, AKT2, APOA1, ATM, ATP1B1, ATP1B2, ATP1B3, BAG1, BAG3, BAG4, BAG5, CALR, CAMLG, CAPN3, CBL, CBLB, CBX4, CCDC88C, CCNH, CCT2, CCT3,
CCT4, CCT5, CCT6A, CCT7, CCT8, CDC37, CDC37L1, CDC73, CDK7, CEP63, CFP, CHEK2, CLU, COG3, COG7, CREB1, CRTAP, CRYAA, CRYAB, CSN3, CTNND1, CTSH, CUL3, D2HGDH, DAZAP2,
DERL1, DSG1, DSP, DVL1, DVL3, EFNA1, EGLN3, EP300, EPHA4, F7DWN8, FBXL3, FLNA, FYRD1, GNAQ, GPS1, GRN, GSN, GTPBP4, H1-5, HCFC1, HPS4, HSP90AA1, HSP90AB1, HSPB1, HTT,
HYPK, IGF1, KDM8, KLF1, LOC720054, MARCHF7, MCM8, MDM2, MDM4, MFSD1, MSX1, MT3, MTMR9, MYLIP, NAA30, NCLN, NLK, NOP53, NR1D1, OTUD3, P3H1, PAK4, PAQR4, PARK7, PDCD10,
PER3, PEX2, PEX6, PFN1, PHB1, PHB2, PIK3R1, PIM2, PINK1, PLPP3, PPIB, PPP1CA, PPP1R10, PRNP, PYHIN1, PYURF, RAB21, RABL3, RAD23A, RASSF2, RNF139, RPP21, RTN4, SAXO1, SEC16A,
SENP2, SIRT1, SIRT6, SMAD7, SNCA, SOX17, SOX4, SPPL2C, SRC, STK4, STXBP4, SYVN1, TAF1, TAF9B, TCP1, TELO2, TESC, TMC6, TMC8, TMEM88, TNIP2, TRIM21, TRIM37, TRIM39, TRIM44,
TSC1, TSPAN1, TUBA4A, UBE2B, UFL1, UTP25, WDR81, WFS1, WNT10B, ZNF207
